amyloidosis
Homo sapiens, DISEASES (Jensen lab), knowledge channel; confidence from 1 to 5

A disease of metabolism that is characterized by extracellular tissue deposition of mis-folded amyloid fibrils built up by twisted protofilaments, deposited in the spaces between the cells of vital organs, causing disruption of organ tissue structure and function. These deposits may result in a wide range of clinical manifestations depending upon their type, location, and the amount of deposition.

Identifier: DOID:9120
Synonyms: amyloid disease; amyloidoses
Parent terms: is a Proteostasis Deficiencies
Child terms with annotated genes: Familial Amyloidosis (46); Amyloid Neuropathies (12); cerebral amyloid angiopathy (13)

Genes annotated directly (7):
- IL31RA (interleukin 31 receptor A): confidence 5, MedlinePlus | confidence 4, UniProtKB-KW
- APP (amyloid beta precursor protein): confidence 4, AmyCo; UniProtKB-KW | confidence 5, MedlinePlus
- OSMR (oncostatin M receptor): confidence 5, MedlinePlus | confidence 4, UniProtKB-KW
- CST3 (cystatin C): confidence 4, AmyCo; UniProtKB-KW | confidence 5, MedlinePlus
- GSN (gelsolin): confidence 4, AmyCo; UniProtKB-KW | confidence 5, MedlinePlus
- ITM2B (integral membrane protein 2B): confidence 4, AmyCo; UniProtKB-KW | confidence 5, MedlinePlus
- TTR (transthyretin): confidence 4, AmyCo; UniProtKB-KW | confidence 5, MedlinePlus

Genes annotated directly: confidence 4, UniProtKB-KW (18):
- ABCA7 (ATP binding cassette subfamily A member 7)
- ADAM10 (ADAM metallopeptidase domain 10)
- DBN1 (drebrin 1)
- GPNMB (glycoprotein nmb)
- MEFV (MEFV innate immunity regulator, pyrin)
- MT-ND1 (mitochondrially encoded NADH dehydrogenase 1)
- MT-ND2 (mitochondrially encoded NADH dehydrogenase 2)
- NLRP3 (NLR family pyrin domain containing 3)
- PPP5C (protein phosphatase 5 catalytic subunit)
- PSEN1 (presenilin 1)
- PSEN2 (presenilin 2)
- SORL1 (sortilin related receptor 1)
- TACSTD2 (tumor associated calcium signal transducer 2)
- TGFBI (transforming growth factor beta induced)
- TM2D3 (TM2 domain containing 3)
- TNFRSF1A (TNF receptor superfamily member 1A)
- TREM2 (triggering receptor expressed on myeloid cells 2)
- UNC5C (unc-5 netrin receptor C)

Genes annotated directly: confidence 4, AmyCo (38):
- APOA2 (apolipoprotein A2)
- NPPA (natriuretic peptide A)
- HBZ (hemoglobin subunit zeta)
- KRT1 (keratin 1)
- INS (insulin)
- ALB (albumin)
- LAMA1 (laminin subunit alpha 1)
- FN1 (fibronectin 1)
- ACTB (actin beta)
- LGALS7 (galectin 7)
- KRT14 (keratin 14)
- APOC2 (apolipoprotein C2)
- APOC3 (apolipoprotein C3)
- C3 (complement C3)
- SDC1 (syndecan 1)
- AZGP1 (alpha-2-glycoprotein 1, zinc-binding)
- SEMG1 (semenogelin 1)
- SDC3 (syndecan 3)
- CLU (clusterin)
- LACRT (lacritin)
- GPC1 (glypican 1)
- HSPG2 (heparan sulfate proteoglycan 2)
- C9 (complement C9)
- SERPINA3 (serpin family A member 3)
- DCD (dermcidin)
- KRT5 (keratin 5)
- SERPINA1 (serpin family A member 1)
- SDC2 (syndecan 2)
- ODAM (odontogenic, ameloblast associated)
- AGRN (agrin)
- HBB (hemoglobin subunit beta)
- ACTG1 (actin gamma 1)
- ACTA2 (actin alpha 2, smooth muscle)
- EEF1A1 (eukaryotic translation elongation factor 1 alpha 1)
- A2M (alpha-2-macroglobulin)
- APCS (amyloid P component, serum)
- MFGE8 (milk fat globule EGF and factor V/VIII domain containing)
- LECT2 (leukocyte cell derived chemotaxin 2)

Genes annotated directly: confidence 4, AmyCo; UniProtKB-KW (9):
APOA1, FGA, SAA1, APOE, SAA2, LYZ, PRNP, B2M, APOA4

Further genes annotated to more specific terms (1):
- LTF (lactotransferrin)
